Transcription factor: GAL80 (transcription regulator GAL80)
Species: Saccharomyces cerevisiae
Database: TFLink, small- and large-scale evidence

Targets (101):
- AGE2 (GTPase-activating protein AGE2)
- AIM32 (Aim32p)
- ARG1 (argininosuccinate synthase)
- ARG80 (Arg80p)
- ARI1 (carbonyl reductase (NADPH-dependent) ARI1)
- AVT2 (Avt2p)
- BER1 (Ber1p)
- CDC21 (thymidylate synthase)
- CEG1 (mRNA guanylyltransferase)
- CLN1 (cyclin CLN1)
- CRP1 (Crp1p)
- CSI2 (Csi2p)
- CTS1 (chitinase)
- CWC22 (U2-type spliceosomal complex subunit CWC22)
- CWH43 (Cwh43p)
- DBR1 (RNA lariat debranching enzyme)
- ECM5 (Ecm5p)
- ETT1 (Ett1p)
- FUR4 (uracil permease)
- GAL1 (galactokinase)
- GAL10 (bifunctional UDP-glucose 4-epimerase/aldose 1-epimerase)
- GAL2 (galactose permease GAL2)
- GAL4 (galactose-responsive transcription factor GAL4)
- GAL7 (UDP-glucose:hexose-1-phosphate uridylyltransferase)
- GAL80 (transcription regulator GAL80)
- GCV1 (glycine decarboxylase subunit T)
- GPX2 (glutathione peroxidase GPX2)
- GVP36 (Gvp36p)
- GYP6 (GTPase-activating protein GYP6)
- HIS3 (imidazoleglycerol-phosphate dehydratase HIS3)
- HMO1 (Hmo1p)
- HXT10 (hexose transporter HXT10)
- HXT13 (hexose transporter HXT13)
- HXT15 (hexose transporter HXT15)
- HXT16 (hexose transporter HXT16)
- HXT17 (hexose transporter HXT17)
- ICT1 (lysophosphatidic acid acyltransferase ICT1)
- IME1 (transcription factor IME1)
- INN1 (Inn1p)
- IZH4 (Izh4p)
- LAP3 (bleomycin hydrolase)
- LGE1 (Lge1p)
- LSM3 (U4/U6-U5 snRNP complex subunit LSM3)
- MAL12 (alpha-glucosidase MAL12)
- MAL31 (maltose permease)
- MDH2 (malate dehydrogenase MDH2)
- MGA1 (Mga1p)
- MHT1 (S-adenosylmethionine-homocysteine S-methyltransferase MHT1)
- MIC27 (Mic27p)
- MIG1 (transcription factor MIG1)
- MLH2 (mismatch repair protein MLH2)
- MRX10 (Mrx10p)
- MSS1 (Mss1p)
- NET1 (Net1p)
- NRG1 (transcriptional regulator NRG1)
- OPY1 (Opy1p)
- PCL1 (Pcl1p)
- PDR17 (phosphatidylinositol transporter)
- PEX14 (Pex14p)
- PHM6 (Phm6p)
- PHO5 (acid phosphatase PHO5)
- PIN4 (Pin4p)
- PRB1 (proteinase B)
- RAD23 (Rad23p)
- RDR1 (Rdr1p)
- RFC3 (replication factor C subunit 3)
- RGI2 (Rgi2p)
- RIB4 (lumazine synthase RIB4)
- RNH202 (Rnh202p)
- RPN10 (proteasome regulatory particle base subunit RPN10)
- RSM19 (mitochondrial 37S ribosomal protein uS19m RSM19)
- SCP1 (Scp1p)
- SCW10 (putative family 17 glucosidase)
- SEC72 (Sec63 complex subunit SEC72)
- SHP1 (protein phosphatase regulator SHP1)
- SLU7 (mRNA splicing protein SLU7)
- SMB1 (mRNA splicing protein SMB1)
- SNX3 (Snx3p)
- SOR2 (L-iditol 2-dehydrogenase SOR2)
- SPO20 (Spo20p)
- SRL2 (Srl2p)
- SRN2 (ESCRT-I subunit protein SRN2)
- STP1 (Stp1p)
- SWC5 (Swc5p)
- SWI1 (Swi1p)
- TAF8 (Taf8p)
- TIM50 (protein translocase subunit TIM50)
- TIR1 (GPI-anchored mannoprotein)
- TOS4 (Tos4p)
- URA1 (dihydroorotate dehydrogenase)
- URA3 (orotidine-5'-phosphate decarboxylase)
- URC2 (Urc2p)
- VBA5 (basic amino acid transporter)
- VPS17 (retromer subunit VPS17)
- VPS28 (ESCRT-I subunit protein VPS28)
- WTM2 (transcriptional modulator)
- YAP1 (DNA-binding transcription factor YAP1)
- YCK1 (serine/threonine protein kinase YCK1)
- ZAP1 (Zap1p)
- ZDS2 (Zds2p)
- ZIM17 (Zim17p)
